Kinase: MAP3K11 (mitogen-activated protein kinase kinase kinase 11)
Species: Homo sapiens
Database: KEA3, PhosD.All library
Content: substrates predicted by PhosD

Predicted substrates (117):
ABI1, ACVR1B, AKT1, APBB2, BRSK1, BRSK2, CAMK1, CAMK1D, CAMK2G, CAMK4, CDK1, CDK10, CDK11A, CDK11B, CDK12, CDK2, CDK9, CHEK1, CHUK, CSNK1D, CSNK2A1, CSNK2A2, DLG4, DMPK, DYRK1B,
EEF2K, EGFR, EIF2AK4, EPS8, ERBB2, GSK3A, GSK3B, IKBKB, IRAK1, IRF3, IRF7, ITCH, ITK, LRRK2, MAP2K3, MAP2K4, MAP2K6, MAP2K7, MAP3K1, MAP3K10, MAP3K11, MAP3K14, MAP3K2, MAP3K20, MAP3K3,
MAP3K4, MAP3K5, MAP3K7, MAP3K8, MAP4K1, MAP4K2, MAPK1, MAPK10, MAPK12, MAPK13, MAPK14, MAPK3, MAPK8, MAPK8IP1, MAPK8IP2, MAPK9, MARK1, MARK2, MARK3, MARK4, MTOR, NEK6, NLK, NUAK1, NUAK2,
PAK2, PBK, PIM1, PIN1, PKMYT1, PKN1, PLK1, PRKAA1, PRKAA2, PRKG1, PRPF40A, RAF1, RIPK2, RPS6KB1, SASH3, SGK1, SH3RF1, SIK1, SIK2, SMAD1, SMAD2, SMAD3, SMAD4, SMAD5, SMAD6,
SMAD7, SMAD9, SMURF1, SMURF2, SNIP1, SNRK, SRPK2, STK11, STK35, TAOK2, TGFBR1, TGFBR2, TRIB1, TSSK3, ULK1, WEE1, WWP1
